Organism: Xenopus tropicalis
Source: Alliance of Genome Resources disease annotations
Evidence codes: IEA electronic annotation

Associated genes (8):
- col2a1 (collagen, type II, alpha 1): implicated via orthology, IEA based on Col2a1 (Mmu)
- ddrgk1 (DDRGK domain containing 1): implicated via orthology, IEA based on DDRGK1 (Hsa)
- eri1 (exoribonuclease 1): implicated via orthology, IEA based on ERI1 (Hsa)
- matn3 (matrilin 3): implicated via orthology, IEA based on MATN3 (Hsa)
- pisd (phosphatidylserine decarboxylase): implicated via orthology, IEA based on PISD (Hsa)
- rpl13 (ribosomal protein L13): implicated via orthology, IEA based on RPL13 (Hsa), rpl13 (Dre)
- sik3 (SIK family kinase 3): implicated via orthology, IEA based on SIK3 (Hsa)
- ufsp2 (UFM1-specific peptidase 2): implicated via orthology, IEA based on UFSP2 (Hsa)

Further genes annotated to more specific terms (32):
ddr2, LOC100494817, ccn2, rab3d, b3galt6, bgn, mmp13l, rab8b, rab13, kif22, tonsl.2, rmp64, trpv4l.2, nans, smarcal1, dym, mims1, rab33b, rab12, rab3a, papss2, rab3c, rab3b, slc13a1, rab10,
exoc6b, trpv4l, pop1, tonsl, trpv4l.3, trpv4, rab8a

Disease: spondyloepimetaphyseal dysplasia
An osteochondrodysplasia that results in abnormalities of bone growth located in vertebral column, located in epiphysis, located in metaphysis.
Identifier: DOID:0080027
Synonyms: SPONDYLO-EPI-(META)-PHYSEAL DYSPLASIA
Parent terms: is a spinal disease; is a osteochondrodysplasia
Child terms with annotated genes: spondyloepimetaphyseal dysplasia, Pakistani type (1); spondyloepimetaphyseal dysplasia, Li-Shao-Li type (1); Schimke immuno-osseous dysplasia (1); hyposulfatemia with skeletal dysplasia (1); spondyloepimetaphyseal dysplasia with tracheal stenosis and ectodermal dysplasia (1); spondyloepimetaphyseal dysplasia, Strudwick type (1); spondyloepimetaphyseal dysplasia, Missouri type (1); spondyloepimetaphyseal dysplasia, Genevieve-type (1); anauxetic dysplasia (2); Dyggve-Melchior-Clausen disease (11); metatropic dysplasia (5); X-linked spondyloepimetaphyseal dysplasia (1); spondylometaepiphyseal dysplasia, short limb-hand type (1); spondyloepimetaphyseal dysplasia with joint laxity (3); spondyloepimetaphyseal dysplasia, Sponastrime type (2)
